# Lsm2-8 complex

Organism: Schizosaccharomyces pombe
Source: Gene Ontology annotations
Aspect: cellular component
Evidence codes: EXP inferred from experiment; IBA biological aspect of ancestor; IPI physical interaction

A heteroheptameric, nuclear protein complex composed of Lsm2, Lsm3, Lsm4, Lsm5, Lsm6, Lsm7, and Lsm8, or orthologs thereof, that selectively binds to snRNAs, in particular U6 or U6atac snRNAs, and also to unspliced transcripts localized within the nucleus.

Genes annotated directly (7):
- lsm6 (U6 snRNP-associated protein Lsm6): part of, EXP PMID:22001694; EXP PMID:32518066; IPI PMID:32518066
- lsm3 (U6 snRNP-associated protein Lsm3): part of, EXP PMID:32518066; IPI PMID:32518066
- lsm8 (U6 snRNP-associated protein Lsm8): part of, EXP PMID:32518066; IPI PMID:32518066
- lsm2 (U6 snRNP-associated core protein): part of, EXP PMID:32518066; IPI PMID:32518066
- lsm7 (U6 snRNP-associated protein Lsm7): part of, EXP PMID:22001694; EXP PMID:32518066; IPI PMID:32518066
- lsm5 (U6 snRNP-associated protein Lsm5): part of, EXP PMID:22001694; EXP PMID:32518066; IPI PMID:32518066; IBA
- lsm4 (U6 snRNP-associated protein Lsm4): part of, EXP PMID:32518066; IPI PMID:32518066

Identifier: GO:0120115
Parent terms: is a Sm-like protein family complex
